Organism: Candida parapsilosis CDC317
Source: Gene Ontology annotations
Aspect: biological process
Evidence codes: IEA electronic annotation

Genes annotated directly: acts upstream of or within, IEA (13):
- CPAR2_201750 (uncharacterized protein)
- CPAR2_207510
- CPAR2_210910
- CPAR2_401000 (uncharacterized protein)
- CPAR2_503070 (tRNase Z)
- CPAR2_601380
- CPAR2_601580 (uncharacterized protein)
- CPAR2_700460 (tRNA-5-taurinomethyluridine 2-sulfurtransferase)
- CPAR2_802480
- CPAR2_806250
- DUS4
- MTO1
- TRM1

Further genes annotated to more specific terms (24):
CPAR2_402600 SPL1 CPAR2_502270 CPAR2_601560 ABP140 SEN15 POP4 SEN2 CPAR2_302430 CPAR2_403140 CPAR2_301920 CPAR2_103500 CPAR2_201860 CPAR2_300150 CPAR2_207670 CPAR2_407650 CPAR2_807780 CPAR2_213010 CPAR2_400010 RPC11 NCS2 ELP3 CPAR2_209130 CPAR2_802420

GO term: tRNA processing
The process in which a pre-tRNA molecule is converted to a mature tRNA, ready for addition of an aminoacyl group.
Identifier: GO:0008033
Synonyms: tRNA maturation
Parent terms: is a RNA processing; is a tRNA metabolic process
Child terms with annotated genes: tRNA splicing, via endonucleolytic cleavage and ligation (3); tRNA modification (17); tRNA 3'-end processing (2); mitochondrial tRNA processing (1); tRNA 5'-end processing (4)
